Neural cells, Embryos
Ciona intestinalis, singleCellBase

Subtypes: Bipolar tail neurons
Papers: Shared evolutionary origin of vertebrate neural crest and cranial placodes
Tissue: Embryos

Markers, PMID 30069052 (2):
Asic1b synaphin
